Disease: skin cancer
Species: Drosophila melanogaster
Database: Alliance of Genome Resources disease annotations
Description: An integumentary system cancer located in the skin that is the uncontrolled growth of abnormal skin cells.
Identifier: DOID:4159
Synonyms: cancer of skin; cancer of the skin; CA - skin cancer; malignant neoplasm of skin; melanoma and non-melanoma skin cancer; skin cancers
Parent terms: is a integumentary system cancer; is a Skin Neoplasms
Child terms with annotated genes: skin carcinoma (29); skin melanoma (41)
Evidence codes: IEA electronic annotation

Associated genes (5):
- AnxB11 (Annexin B11): marker via orthology, IEA based on ANXA7 (Hsa)
- B52 (B52): marker via orthology, IEA based on SRSF6 (Hsa)
- Crk (Crk oncogene): marker via orthology, IEA based on CRKL (Hsa)
- mei-P26 (meiotic P26): implicated via orthology, IEA based on PML (Hsa)
- mre11 (meiotic recombination 11): implicated via orthology, IEA based on MRE11 (Sce)

Further genes annotated to more specific terms (63):
Spn55B, mahe, Ogg1, smo, Spn43Aa, GstT1, nec, smal, Ddr, Spn28Da, btl, Spn42Dd, Ku80, ninaB, CG11262, Src42A, Lkb1, lilli, Spn47C, hoe1, ptc, Caf1-105, CG31693, Su(fu), CG10077,
Spn28F, Irbp, caly, Spn53F, spn-B, Hr96, ci, Raf, Fancd2, CG13801, Spn88Ea, GstT3, Ret, Spn38F, Spn88Eb, hh, crn, RhoGAP92B, CG8197, babo, DCX-EMAP, htl, GstT2, igl, Pdcd4,
Spn27A, p53, Spn28Db, Mitf, CTCF, GstT4, hoe2, vap, sima, Rm62, Spn31A, Spn28B, Cdk4
